ZNF3 (zinc finger protein 3) (part 2 of 2)
Homo sapiens, TFLink, small- and large-scale evidence

Targets, continued:
B4GALNT1, TELO2, MED15, TMED10, RLIG1, THAP5, CCDC138, FBXO15, MAZ, NUDCD3, TBCD, MCM4, TMEM45A, CHD2, PLK5, NIPSNAP1, NMUR1, H2AZ2, C18orf21, ABHD5, PHB1, ATAD2B, NELFA, SCLY, MXD1,
ADNP, HGD, HCFC2, NUDC, SUOX, TFR2, SIRAL2, IER5, DRAM1, SNRPC, AHCTF1, ORC2, NFKBIA, PINK1, CRELD1, HSPA9, KLK4, CNNM3, CNBP, CSRP1, S100PBP, CETN3, SPOCD1, HDGFL2, HEMK1,
GLB1L, BMI1, DENND4C, PTGDR2, SMYD5, POGLUT3, IGSF8, XKR9, ZNF570, RABEP2, SLX4, GCKR, C17orf100, ANKRD49, HMGCR, DUS3L, CCDC78, ARID3A, SOCS1, EPB41, B3GNT3, PNPLA8, POLR1B, DEAF1, S1PR5,
GOLGA8B, MIDN, TAF6L, POU2AF3, NUP210, VNN3P, IRF3, NAE1, ZNF184, PARP2, TP53I3, PLEKHM3, TGIF1, ESYT3, ZHX1, SUCO, LZTS3, MRPL43, SKIDA1, RB1, INPPL1, SLC16A1, TMED1, MRPS21, RBCK1,
ACTN1, ATG13, SSH2, HES4, CDC40, C2orf76, LIMK1, SECISBP2, LACTB, TOR1A, SERPINB8, ANKRD13A, SMC2, PLLP, ZGPAT, KIN, TMEM50A, LHFPL4, TBC1D22A, SUPT3H, MASP1, PGRMC2, GATAD2A, RHOF, PIPOX,
OSBPL3, IRF1, KIAA1958, ZNF518B, CUX1, PPP1R1B, PRTG, VAMP1, ELP2, RIC8B, TUFM, SLC7A6, EIF1AD, MEST, PIGW, PGAM5, PPIC, EIF4B, ST7, CCND3, KLF16, CLK4, BZW1, NBAS, HSPE1-MOB4,
FOXA3, TMEM92, ZNF609, HSD11B1L, SERPINB6, DDX55, IL17RC, RAB11A, GALNS, PARPBP, NCOA7, PYROXD1, CTDP1, BANF1, SIRT1, VSNL1, TFRC, TMSB10, SH3GL1, CDC27, PGK1, UGP2, EMID1, MYCBP, GFI1B,
PLEKHH3, ATP6V1D, CCNG2, ZBTB10, ZFP91, MYL6, DIP2A, SMURF2, EFHD1, SH3YL1, ANKRD37, ECE2, SOCS5, ZNF319, POMT1, PRKD2, BAX, FCGRT, MRPL35, PRMT1, FUT5, LARP1B, TRMT10C, LONP1, GPRIN2,
PALM, DET1, CMTM8, GALNT11, GFAP, LONRF1, KRTCAP2, IQSEC1, YTHDF2, RAB7B, ZNF410, MEIS1, AFF1, ASAH1, ZNF846, MRPL18, SMPD2, KMT5B, EXOSC1, ODF2, LSM1, DDX51, CFAP97, C1QTNF6, ELK3,
ATF5, PFKP, MAP2K2, PTMA, ABHD14A, IGSF23, FKBP3, TRAPPC12, ZNF799, UBE2Q2, EXD2, KLC4, NKPD1, TPK1, MMP15, PROX1, RASSF7, SCAF8, AP4E1, ADAP2, ATF4, NR1H3, CASP10, USP48, NPM1,
CANX, POLM, CCT3, SMLR1, TATDN2, PHC3, MNAT1, TRDMT1, MANEAL, NUFIP1, BACH2, COX7C, SHLD3, GRM1, CLK3, PEAK1, C11orf24, TEX14, FTSJ3, ZNF267, DGAT1, SYP, OARD1, FBXL17, FAM8A1,
UBA6, PSMD9, LOX, RPL31, STRADA, ST6GAL1, IFT25, NOSIP, TUBA1C, SLC39A3, TCEAL9, CEP295, PHF19, ZNF114, DPF1, CTNNA1, DNPH1, C3, IQCK, MAPDA, CLASP1, HYAL1, H2BC21, ACSL1, CSRNP1,
DEDD, HDAC7, CCNQ, INTS11, ACAA1, EXOC5, YOD1, PPP1R8, ACTR3, ODAD4, RECQL, GBF1, WDFY2, RPS2, MAP3K13, ARHGEF25, E2F5, CDR2, RBM14, CLCN3, DPM2, PCMTD2, OPLAH, ZNF23, SPTLC1,
PPP2R1A, ING3, ATG16L1, FANCD2, MTPAP, TMBIM4, SETDB2, KEAP1, PYURF, MOB1A, PEX3, FOXN2, COMMD10, ZFYVE27, AHSA2P, NR2C2AP, GPS2, TMEM44, VPS54, PCID2, PI4KA, NDUFAF4, SRPK1, TROAP, PCNX1,
ABHD16A, FHAD1, USP37, GOLGA2, ESRRA, RIMOC1, WDR83, WDR24, RPS15, SNAPC2, STX10, CIAPIN1, PPIL4, RPA1, VAMP5, HPS3, PPP1R13L, UQCRB, C19orf53, ANKRD23, GDF5, ALCAM, SERINC2, AAAS, ZBTB34,
NMRAL1, CITED2, HSPA4, SHOX2, NR2F6, GRHL1, ADRM1, ACAT1, GPR158, SH3GLB1, CTSZ, PPIB, TMEM242, H2BC15, FGFRL1, GLO1, TTC21B, CUTA, DNAI1, IREB2, SMOX, CCNB1, STXBP5, FSCN1, POLE,
WDR74, SGSM1, CDKN2AIP, ZNF436, RBPJ, TENT2, SCAF1, MSANTD3, ABHD14B, KLHL17, HNRNPL, KCNIP2, ZNF207, LAMA5, PLIN3, WDR11, CD83, SPINT1, LSM4, FBLN2, H6PD, ARL4A, FAM114A2, ZNF354B, BORCS7,
RHOG, TMEM50B, TJP3, BBC3, AKR1C3, STK10, BRWD1, WDR35, HEATR6, ENAM, SAT1, DDHD1, PRSS51, C11orf68, TIMM21, PLEKHJ1, MITD1, NPAS1, ZBTB26, THOC3, KMT5C, HOXC9, TKT, CDA, MCFD2,
KANK1, NOP16, CEP164, MGME1, KLHL21, REPS1, ARFRP1, APPBP2, QSER1, ZNF202, TMTC3, SMG6, H1-10, SORBS3, HARBI1, NUF2, RHEB, TSTD2, RPL18, GRM2, CDC25C, POU3F1, CYP4V2, ZNF654, CRPPA,
EDRF1, AMD1, ALKBH2, PRRG2, SMARCAL1, IFT56, PALMD, XPOT, ZNF343, HNRNPA3, JMJD7, NADK, SMIM12, TMEM37, ERI1, ATP6V1A, ZNF543, TLN2, GCN1, KLHL22, BATF3, DHX36, BICDL1, OLA1, EZH2,
HNRNPAB, CKAP2L, ZMYND8, ARMC1, MRRF, RPL17-C18orf32, EP400P1, MT1E, TRAM2, PKN1, MYC, GOLM2, HNRNPH1, NOL11, MACF1, ARHGEF7, JAK2, RWDD3, MARCHF4, CERT1, TMX3, LMTK3, DNAJB1, SET, UBE2I,
STPG1, MLF2, C2orf72, DRAP1, ARID2, NHLRC3, EMP2, SLC35E4, SFT2D2, GNAS, PSMA4, TYW1B, ST7L, SLC17A5, METAP1D, KDM4C, TIMM22, RIC8A, SLFN14, SARM1, PLK3, GRB7, PALM3, DYNC1H1, PPP2CB,
METTL1, UBB, GPALPP1, MRPL14, TBC1D19, KCTD20, TMEM114, TEX9, LRP1, DDX19A, UBE4B, CAPZA1, CCDC57, CMIP, MCF2L2, ARMC6, WDR45B, ANO10, MAN2B1, H4C1, ACMSD, PIK3IP1, FAHD1, ZNF792, ALG12,
SYCE2, CCDC112, NME1, TLE3, CNNM4, PGBD4, GALNT10, SIRT6, ATF7IP2, DGAT2, DEPDC7, RPUSD2, PER1, API5, CTXN2, FLYWCH2, TTC9B, MLLT10, EIF3E, ALAS1, DNAJC9, PLEKHA7, USP40, TP53RK, GCC2,
DUSP10, WRNIP1, AHSG, C12orf57, PHF10, RERG, ZNF625, IQANK1, ERI2, RPL35A, USE1, ABHD14A-ACY1, EOLA1, PFKFB3, SIN3A, AHCY, CHST15, FOXA1, PTH2, SULT6B1, XTBD1, FNDC3B, IQCE, SUZ12, HMGB2,
GFER, MCM9, HIPK3, IRF2BP2, GTF3C3, FBXO5, GUF1, RALA, HDAC11, MTERF3, TNKS2, SPECC1, TMEM70, OCEL1, TFAP4, TXNL4A, MRM3, NAPEPLD, SREK1, SLC20A2, CASC3, ARHGEF2, PDE8A, RUNDC3A, TNFSF13B,
GABBR1, PDCD6IP, ZNHIT2, PRKRIP1, SYAP1, TRMT11, BEND3, ZKSCAN3, RHBDD3, TCP1, SKIC8, RAB11FIP5, TRPC1, SLC25A3, TP53BP2, SHISA5, NAT14, ELP5, METTL22, IPO9, EML2, HEXD, PPP1R37, PDCL2, MED9,
TIMMDC1, AHR, KRABD3, SRM, DUSP1, RPS9, DBI, LSM5, BZW2, TMEM134, DLGAP4, SLC6A14, ATP5MK, CHRAC1, PTCD1, ADAT3, PARN, KIF3A, CKLF, DST, SPNS1, ZNF248, FOXK2, RPRD1B, CCDC83,
PDIA5, LPXN, ANXA2, RAE1, COG1, SLC13A3, TUBA1B, SMARCAD1, APLP2, SORBS1, C1QBP, NDUFC1, TXNL4B, RPS17, TRAPPC14, SLC7A5, CDC16, NOL6, FKBP8, UBE2B, EBAG9, CCNYL1, EXTL3, DSTYK, LRRC23,
TIPE1, PGS1, CALM2, AP3S2, CEP170, CCDC47, BAG6, CHD9, STMN3, CRLS1, GNL1, ZNF683, USB1, PPP1R14A, SRCAP, KCTD2, VMP1, RRP12, PXMP2, CAMTA2, SDHAF3, RPSA, CLEC16A, SLC25A28, KIFC3,
SERPINB9, DNAJB5, ISG15, PAK1IP1, YPEL1, GMPPA, TIPIN, JKAMP, PABPN1, ZNF500, RNF103, LCMT2, MATCAP2, LENEP, MIF4GD, ATAD2, IARS1, C6orf47, RPF1, CAMKK2, RPL36, EPS15, GCHFR, BCL9L, MLEC,
RBM6, RPL12, NME2, TAF1A, AP2S1, CEP20, CHMP5, MCAT, PTP4A2, GSTO1, CCDC88A, UGT2A3, CCDC92, SEPTIN11, CPNE7, DDX19B, MYRIP, FRAT1, DPH6, EIF4A3, GOLIM4, KPNA5, GOLGB1, GRHPR, TBCB,
C3orf38, SOX9, SGPP1, DSE, ZNF251, FPGS, GFPT1, SNRNP70, BBIP1, TXLNA, MARCHF7, KANSL3, SLC7A11, ABHD3, SMG8, H2BC4, ANP32B, PAX6, SLC12A1, SLC30A1, METTL16, MRPL16, RHBDD2, SRSF10, RNASE4,
TAF10, MACROD1, THAP8, DDOST, EEIG1, SHFL, NIF3L1, UBL7, CTBP1, IWS1, ITGA5, VPS37A, LZTR1, SOCS7, UBE2D3, HMGN1, CIAO2B, TBPL1, ZNRF1, SMARCE1, RPL17, PLOD3, MICU2, WDR1, PGPEP1,
CDCA7, TRIM52, ATP8B3, TPD52L1, HEMK2, UTP18, TCF12, PAWR, ENTPD7, NACA, TF, SLC2A9, DDIT4, SLC25A22, AIMP2, ELOVL1, NXF1, FNIP1, LEMD3, VHL, DCP1A, MYCBP2, TCTN1, GTF2H4, ZNF280D,
PCSK1, ASGR1, MRPL1, SOAT1, INTS8, SMIM20, NDUFS4, G6PC3, RPS11, NHERF1, SCAND3, HIRIP3, EVI5, BCL2L13, FLCN, SYT7, NTAN1, MKNK2, TMPPE, RELL2, TIMM9, GYPC, IL6ST, FZD1, IFI35,
VEGFA, RGS9, SSBP2, CD109, COX19, CALM3, KCNH6, CNIH1, ARL6, SKIC2, LDLR, UBP1, PM20D2, LIG1, COA7, CFAP418, USP4, PFKM, FGF22, ATP6V1G1, STIM1, KCTD13, ZNF696, CILK1, PHTF1,
DNPEP, DNAJC8, IL27, SEC24B, MIS12, AMBP, FAAH, C19orf38, HYKK, USP3, EARS2, FAM120A, LTO1, TRIM11, MUL1, NHLRC1, RAB6A, ADAM10, HDHD3, ZNF180, RAB27A, MRPL44, MEF2D, BRD2, TTI2,
NAA80, PLEC, ANKRD24, B3GALNT2, E2F2, SLX4IP, BMP4, CCT6B, CSKMT, GTF3A, SRSF1, MTFR2, ZNF548, SEC14L5, HSPA1A, EEF1G, HEBP2, HPS6, RPAP2, RASA1, TOM1, LMO7, C19orf25, NEK2, FBXO22,
TSSK3, SCG3, PNPLA6, ZNF425, OSGEP, PROCR, SCARF2, DOCK1, STIP1, SZRD1, NDUFS7, GSE1, GTPBP1, SERP1, USP31, TAP2, TTYH2, YIPF4, NPPB, GADD45B, GNPTG, CPNE1, MRPL2, NUCLEOLIN, FRG1,
ATXN2, EFCAB13, ZNF414, IL1RAP, POLI, PPM1N, ABCA3, MIGA1, ZNF787, SPRED2, CDIP1, GDF9, TXN2, NDUFAF3, CLDN1, H2BC3, AXIN2, MAP7D1, SSH1, CFL2, TRIM65, TRIT1, LTV1, LENG8, HPCAL1,
PRKAR1A, RNF146, CIC, CELF1, EPS8L3, GLT8D2, NUP62, TRA2B, BTN3A1, A2M, ZNF544, FGA, ZFAND4, ARHGAP26, SLC33A2, CABLES1, RPL38, NME6, BOLA1, WDR73, COQ8A, KHK, RAD50, DOCK7, XXYLT1,
AFMID, ALG10, VPS25, HSPD1, OS9, PACRG, PPM1B, NBEAL2, TINF2, CD82, METTL23, PAFAH1B3, ZNF77, UBE2L3, MYO19, SH3BP5L, SP3, IFTAP, KCNQ2, IL12RB1, ZKSCAN5, HSPB6, TRIP4, MAN2A1, PSMC6,
ZNF695, SMARCC2, RPS23, THAP3, DSP, UQCC6, SP5, FHL2, PPP1R3E, SOD2, INTS6L, ZFPM1, SNX9, DMBX1, CEP43, ARL15, COQ5, ZNF579, RTBDN, COQ8B, TMEM170A, FADS2, WWP2, CUEDC1, CPQ,
NFYB, AP5M1, SLC16A3, POLK, RARA, CC2D2B, FBXO17, GSS, SLC4A2, TLCD5, NDUFB10, SLC27A4, C1orf122, EXOSC6, PSMB10, GATM, SCYL1, HLA-DMA, ARHGAP21, TBC1D7, ZNF623, SDE2, CYP51A1, EIF3B, PEX2,
MAPK8IP2, TMEM63A, ANKRD33B, YPEL3, NKD1, CCPG1, POLD3, MT1X, GTPBP2, ZNF263, TLE5, CES2, EXOC7, AP1B1, P2RX6, MTHFD2L, SKIL, SMC6, LRP3, RAP2A, ANG, EMC3, PALM2AKAP2, NTRK1, BBLN,
LCN8, FAM107B, MYH14, TMEM150B, PLXNB3, CERCAM, NOL8, ANKRD13C, SPOP, FAIM, ABCA7, DNAJB4, TOP3B, RGMB, PRICKLE3, AFG1L, CNOT9, TK2, UBIAD1, METTL13, SEH1L, NELFE, GEMIN5, L3HYPDH, SH2D3A,
TEC, NUP35, PIK3R3, TRIM47, RAB33B, PPFIA3, CNKSR3, SOCS3, CRAT, RFLNA, PFKFB4, RNF6, CEBPG, UGT2B10, CLPX, PRMT2IP, ALG3, UQCRH, GPN3, MDK, WASF1, NSUN6, TERF2, CALR3, DHX29,
NRBP1, TSSK6, SLC30A6, CYB561A3, ANAPC1, CRIPT, APOB, CCN2, KMT2B, ZNF844, SGK1, CUL7, RAPH1, YAF2, C1orf56, THUMPD1, UHRF1, SLC26A6, LINGO1, CDC37L1, GOLGA8A, TRBV5-1, PLPP3, BORCS8, FN1,
SRP72, RNPEP, WDR62, RBM34, SLC35E2A, KIAA1143, RGS5, WAC, TPM4, CAAP1, JADE1, SENP2, ICE2, PPP1R16B, KANSL2, ZNF621, HAPSTR1, PSMC5, RMND5B, DRG2, RRAGA, HDDC3, NKAIN1, UNC80, MTFP1,
SMYD4, MRPL58, SYCE3, XYLB, BBS2, MCU, SALL1, SCAMP5, GEMIN7, HNRNPUL1, SNAP23, RNF185, BARHL1, PRKDC, WDR25, SOX6, ARID4B, TRIM46, HDAC10, FHOD1, ADO, ZNF805, DEK, SLC6A6, NR5A1,
SLC39A13, CROCC, SLC41A1, LIN7B, LRP11, TFEB, SCML1, PPARGC1B, RESP18, ABCE1, STX7, KHSRP, BBS10, ATXN2L, UCHL5, ZKSCAN8, NDUFC2-KCTD14, TGFBR2, KATNAL1, FKBP1B, CTR9, UBE2L6, VAPA, SLBP, HDAC1,
ZNF672, GRSF1, RSRC1, KDSR, SECISBP2L, USP30, CARINH, CCDC88B, XPO1, UMOD, AVL9, ADGRD1, RPP21, SBDS, SCAMP4, CBX1, NPL, MARCHF8, COPS5, RCC1, SMOC1, DCAKD, DNAJC19, SNRNP25, PGP,
CEBPB, PDE2A, LAMP1, ADGRB3, RPS29, ST20, NDUFS8, ZNF747, ADAMTSL5, EIF4A1, DBP, CSNK2A1, MRPS23, C14orf119, SLC61A1, CHCHD1, LRRD1, NOC3L, N4BP2, DHX16, ID2, PJA2, CPLX2, PACSIN2, KIFC1,
GLG1, C1RL, GALK2, CCDC7, MMP11, MED7, ADCY7, SH3PXD2B, PRPF8, H2AC7, GSDMD, POLRMT, CYREN, ZSWIM9, SLC12A4, MYL12A, SEC23A, TMEM9, SMAD5, ACAT2, FBXL15, MED23, EFCAB7, CSNK1D, SNX30,
ITK, DCAF11, NBR1, ARL2-SNX15, PMPCB, SLC43A1, TRABD2A, CDC37, PTEN, CALML4, CEPT1, SMPD3, MPHOSPH6, CHD6, PGM1, KLHL20, SPACA5, ROGDI, FAM76B, TGM2, RASL10B, YIPF2, REV1, EFL1, USP35,
MLST8, RMDN3, BAIAP2, WRAP73, SPRYD3, TNFRSF10B, BIRC3, NOC4L, MEN1, WT1, RBM12, MRPS6, ADAM17, CNOT4, ZNF335, HSD17B7, RNF44, OTUB1, CSNK1G2, PPM1D, PRXL2B, VSTM2L, COPS7B, EEF1A1, RBX1,
VPS11, SLC30A4, DNMT3A, SLC12A9, JSRP1, SRR, CCT2, CSNK2B, MORF4L1, HSPBAP1, FBXW8, LHX6, XRN2, ANKRD39, GTPBP3, CCDC102B, NUDT3, C11orf98, GLUD1, LRRC59, MIA2, PTK2, CTSB, SCAMP2, AJUBA,
HYI, CASKIN2, CYP3A43, CHUK, SP6, RDH10, ETAA1, ZC3H6, LRRC28, PIGBOS1, GSPT1, NSMCE4A, INSRR, ERMAP, MPV17, SEC13, MTERF1, LRIF1, TEDC1, PRXL2A, GPR107, VWA8, SLC35D1, SUGT1, MRPL20,
PLEKHA3, SVBP, CPEB1, UBR4, RAB22A, RREB1, IGFBP3, ITGB5, NFE2L2, HGS, COX6B1, LRRC71, SLC25A13, TAX1BP1, AXL, CDKL3, STAM2, PDHX, TMEM97, COMMD2, NGRN, CD8A, EIF4EBP2, RBFOX2, CCAR2,
IQCN, KDM6B, ERRFI1, SLC39A6, STX17, CLGN, UTS2B, DYNC2I2, PSMB5, WASF2, NEMF, L2HGDH, ACLY, CATSPERG, H2AC20, OSBP2, P2RX7, BRF1, LRR1, PSMD8, NFIC, ARL2, TCEA1, CHPF2, CASD1,
CZIB, RUFY2, PSMD3, MAP3K10, MTHFSD, ANKRD50, TRIP13, CHMP3, MAPK1, ACOX1, DRC8, FBXL5, FBXO34, THAP4, PATZ1, ANLN, DMGDH, ZBED4, NOL9, DOK1, TYW1, SLC25A1, MBD1, ARL2BP, SLC9A1,
ZHX2, GLRX3, ANXA2R, HNRNPU, GOLT1B, STK16, IRF9, RBM18, RASSF1, ATP5F1B, ACOT8, DHX30, CCDC9, EEF1AKMT4, PYCR1, MORC3, CDC73, CCDC117, NEDD1, TWNK, ZKSCAN2, EHD1, RBM5, RGS2, GTF2I,
FBXO33, RPL7, SRPK2, LUC7L, CHN2, ZNF438, AHNAK, ABL1, ARRDC2, ITGB2, ZFP64, ACTR3B, SLC35H1, RBM17, TMEM25, KIFC2, DLC1, SIAH2, COX6C, CAB39, PLAG1, S100A13, ARMH1, CFAP74, LUC7L3,
BHLHE40, ACBD5, P4HB, RAG1, TFE3, RPS5, SH2B1, DNMT3B, CHST9, CAND1, NME4, WSB1, SCAMP1, DZANK1, ZNF839, MAN2B2, KIAA0586, EAF1, PHYHIPL, GDI2, HNRNPR, UBC, HSP90AA1, KIF5B, TMC7,
H3-3A, SEPSECS, HSD17B2, ZNF256, SUGCT, SLC25A45, CRK, SNRPD1, METTL14, TATDN3, STARD7, AKTIP, RNF149, PTGES3, CLCN7, ZNF143, OSER1, ZFP14, HYAL3, PSMC4, SNRNP27, NDUFV3, PBLD, SLC25A20, LRRC42,
GPR160, PDSS1, PTCH1, FBXO9, NIBAN3, MAD2L1BP, NRSN2, UFD1, TFB1M, NTAQ1, ITPK1, ATR, FKBP1A, CTSD, TYMP, HCFC1R1, CEP57, AURKAIP1, DECR1, C19orf81, GUSB, ARL5B, UGCG, TCF25, ANAPC5,
VCP, NDUFAF8, DNAAF10, ETNK1, MPST, FLOT1, ZDHHC3, SLC39A7, CDC42EP4, LYSMD3, LDHA, SON, PGM3, HUS1, AARS2, PPP2R3B, ZC3H4, ZNF764, LEMD2, MYOM3, IPO7, RFC1, DNLZ, GATA2, KCNC3,
C8orf82, H2BC5, CAMK1, PHGDH, PDIA6, DMPK, ENDOD1, CAPN3, SEPTIN9, NCOA1, MGA, RGS20, VWC2L, XPO6, PGBD2, NAGPA, CHP1, SLC39A10, GPX1, SENP1, ALG2, KLF6, RAD17, MTF2, MAK16,
S1PR4, BBOF1, FMO5, BCAT2, PPP6R3, RGS3, DDX59, RNF141, PKD2L2, DENND4B, FBXO31, CADPS2, PSTK, PEX5, HTD2, TIA1, SLC67A1-AS, DUS1L, MAPK14, NYAP1, SUMF1, CTNNB1, BRICD5, KCNH2, LRRC8E,
CCDC106, NSUN4, BBOX1, POLE4, ACTN4, SNCAIP, TZMP1, DCBLD2, NDUFC2, ZNF581, NOL10, DDR1, RSAD1, FAM186A, SERINC5, HIRA, MAP1LC3B, EIF1, DOT1L, RPL23A, HMGA1, PTPA, PCMTD1, ARAP1, CFAP206,
ADH6, ITM2B, ETFA, RPRD2, ACAD11, SNRPB, CBFA2T3, KCMF1, TPH2, LHFPL5, KLHL27, RPS6KA2, FOXA2, VIM, NUDT9, HMG20A, MAN2A2, IFFO2, DCTPP1, CRACR2B, SPIDR, SVOP, EDF1, ECH1, SLC17A2,
BAG1, PWP1, GLB1, IL4I1, TAS1R1, RPL24, DAPK2, DPP3, ZNF503, COX16, DNAAF3, ZFAND1, COMTD1, CLDN6, ZSCAN31, OGFOD2, POLB, TLE2, SERTAD2, PDXDC1, SLC39A1, STT3B, WARS1, LRSAM1, TIMM50,
CCDC136, ADAMTS14, MRPS18C, DNAJC27, ZNF706, GIGYF1, SNX19, DCAF8, RUVBL2, GFOD1, SCG2, ZAP70, FASN, COQ7, TIGD5, TMEM17, PTPRK, HNRNPUL2-BSCL2, NEK3, RPL11, TMCO4, CCDC85C, ZNF843, HINT3, USP45,
MCRIP1, TMEM119, MYL10, GLRA1, TVP23C, CTDSP1, VPS29, SDCBP, TIMM29, ENO1, EHMT1, FOXO3, CFL1, ZNF565, TMEM116, SREBF1, HSF2BP, YJU2, STXBP5L, PTGFRN, ZFP36, PPIL6, TAF8, VPS13B, GDF15,
PTPRN, MED19, PFKFB2, KDM5B, AP3B2, FOXJ3, AOPEP, ZNF140, RAB3D, PTPRG, SMAP2, AMOTL2, HNRNPF, RRP7A, SMARCC1, EEF2K, NQO2, IGF2BP1, ZNF443, TPI1
